Relations of Saccharomyces cerevisiae BDH2 in curated interaction databases, through Pathway Commons

BDH2 interacts with BDH1 (IntAct/BioGRID) [PMID 16554755]; CCR4 (BioGRID) [PMID 29158339]; NAB2 (BioGRID) [PMID 19840948]; SSA1 (IntAct) [PMID 19536198]; SSA2 (IntAct) [PMID 19536198].